Organism: Homo sapiens
Source: Alliance of Genome Resources disease annotations
Evidence codes: IAGP association of genotype and phenotype; IDA direct assay; IEP expression pattern; IMP mutant phenotype

Associated genes (21):
- CRP (C-reactive protein): marker, IEP PMID:9761079
- HMGCR (3-hydroxy-3-methylglutaryl-CoA reductase): implicated, IMP PMID:18333374
- MIR126 (microRNA 126): marker, IEP PMID:32595526
- F7 (coagulation factor VII): marker, IEP PMID:10653827
- TXN (thioredoxin): marker, IEP PMID:15749180
- MMP1 (matrix metallopeptidase 1): implicated, IDA PMID:14675588
- ITGAM (integrin subunit alpha M): marker, IEP PMID:18043994
- AGT (angiotensinogen): marker, IEP PMID:11451295
- AGTR1 (angiotensin II receptor type 1): marker, IEP PMID:11451295
- PTEN (phosphatase and tensin homolog): marker, IEP PMID:32595526
- AKT1 (AKT serine/threonine kinase 1): marker, IEP PMID:20467748
- EDN1 (endothelin 1): marker, IEP PMID:14556009
- MIR21 (microRNA 21): marker, IEP PMID:32595526
- APOA4 (apolipoprotein A4): marker, IEP PMID:20367977
- ACE (angiotensin I converting enzyme): marker, IEP PMID:15131005; IEP PMID:11451295
- ITIH4 (inter-alpha-trypsin inhibitor heavy chain 4): implicated, IDA PMID:10486281
- BDNF (brain derived neurotrophic factor): marker, IEP PMID:16186425
- SELP (selectin P): marker, IEP PMID:21162967
- SERPINC1 (serpin family C member 1): implicated, IDA PMID:8122184
- ITGA2 (integrin subunit alpha 2): implicated, IAGP PMID:15104219
- SOD3 (superoxide dismutase 3): marker, IEP PMID:14592844

Further genes annotated to more specific terms (1):
ICAM1

Disease: intermediate coronary syndrome
Precordial pain at rest, which may precede a MYOCARDIAL INFARCTION.
Identifier: DOID:8805
Synonyms: angina at rest; anginal chest pain at rest; impending infarction; Myocardial Preinfarction Syndrome; myocardial preinfarction syndromes; Preinfarction Angina
Parent terms: is a coronary artery disease; is a Angina Pectoris
Child terms with annotated genes: Prinzmetal angina (1)
